Gene set: heme biosynthetic process
Species: Homo sapiens
Database: Harmonizome dataset GO Biological Process Annotations 2023
Description: The chemical reactions and pathways resulting in the formation of heme, any compound of iron complexed in a porphyrin (tetrapyrrole) ring, from less complex precursors. (Gene Ontology, GO_0006783)
Link: http://amigo.geneontology.org/amigo/term/GO_0006783
Set type: biological process
Association: gene-biological process associations from curated gene annotations
Measurement: association by literature curation

Genes (20):
- UROD (uroporphyrinogen decarboxylase)
- CPOX (coproporphyrinogen oxidase)
- HMBS (hydroxymethylbilane synthase)
- FECH (ferrochelatase)
- NFE2L1 (NFE2 like bZIP transcription factor 1)
- COX15 (cytochrome c oxidase assembly factor COX15)
- FLVCR1 (FLVCR choline and heme transporter 1)
- ALAS2 (5'-aminolevulinate synthase 2)
- PGRMC1 (progesterone receptor membrane component 1)
- SLC25A38 (solute carrier family 25 member 38)
- COX10 (cytochrome c oxidase assembly factor heme A:farnesyltransferase COX10)
- ALAS1 (5'-aminolevulinate synthase 1)
- ABCB6 (ATP binding cassette subfamily B member 6 (LAN blood group))
- ABCB10 (ATP binding cassette subfamily B member 10)
- FXN (frataxin)
- ATP5IF1 (ATP synthase inhibitory factor subunit 1)
- ALAD (aminolevulinate dehydratase)
- TSPO (translocator protein)
- HCRT (hypocretin neuropeptide precursor)
- UROS (uroporphyrinogen III synthase)
